Compound: SB-633825
Species: Homo sapiens
Database: DSigDB
Evidence: kinase inhibitor profiling, GSK panel

Targets (1):
- STK10 (serine/threonine kinase 10): 4.74% of control activity at 1uM
